# IL5RA

Organism: Homo sapiens
Source: Harmonizome dataset Pathway Commons Protein-Protein Interactions
Set type: interacting protein
Association: protein-protein associations from low-throughput or high-throughput protein-protein interaction data
Measurement: association by data aggregation

interleukin 5 receptor, alpha. The protein encoded by this gene is an interleukin 5 specific subunit of a heterodimeric cytokine receptor. The receptor is comprised of a ligand specific alpha subunit and a signal transducing beta subunit shared by the receptors for interleukin 3 (IL3), colony stimulating factor 2 (CSF2/GM-CSF), and interleukin 5 (IL5). The binding of this protein to IL5 depends on the beta subunit. The beta subunit is activated by the ligand binding, and is required for the biological activities of IL5. This protein has been found to interact with syndecan binding protein (syntenin), which is required for IL5 mediated activation of the transcription factor SOX4. Several alternatively spliced transcript variants encoding four distinct isoforms have been reported. [provided by RefSeq, Jul 2011] (NCBI Entrez Gene Database, 3568)

Genes (25):
AKT1 AKT2 AKT3 CSF2RB GRB2 HRAS IL5 IRS1 IRS2 JAK1 JAK2 JAK3 PDPK1 PIK3CA PIK3CB PIK3R1 PRKACA SDCBP SHC1 SLA2 SOS1 SOS2 STAT5A STAT5B UNC119

Link: http://www.ncbi.nlm.nih.gov/gene/3568
